# neonatal severe encephalopathy with lactic acidosis and brain abnormalities

Organism: Rattus norvegicus
Source: Alliance of Genome Resources disease annotations
Evidence codes: IEA electronic annotation

A mitochondrial metabolism disease characterized by onset at birth of progressive encephalopathy with little or no psychomotor development and brain abnormalities, including cerebral atrophy, cysts, and white matter abnormalities, associated with increased serum lactate that has material basis in compound heterozygous mutation in the LIPT2 gene on chromosome 11q13.

Associated genes (1):
- Lipt2 (lipoyl(octanoyl) transferase 2): implicated via orthology, IEA based on LIPT2 (Hsa)

Identifier: DOID:0070752
Synonyms: lipoyl transferase 2 deficiency; lipoyltransferase 2 deficiency; LIPT2D; LIPT2-related condition; NELABA
Parent terms: is a autosomal recessive disease; is a mitochondrial metabolism disease; is a brain disease
